Organism: Rattus norvegicus
Source: Alliance of Genome Resources disease annotations
Evidence codes: IEA electronic annotation

Associated genes (3):
- Rpl35 (ribosomal protein L35): implicated via orthology, IEA based on RPL35 (Hsa)
- Rpl35-ps8 (ribosomal protein L35, pseudogene 8): implicated via orthology, IEA based on RPL35 (Hsa)
- Rpl35l1 (ribosomal protein L35 like 1): implicated via orthology, IEA based on RPL35 (Hsa)

Disease: Diamond-Blackfan anemia 19
A Diamond-Blackfan anemia that has material basis in heterozygous mutation in the RPL35 gene on chromosome 9q33.3.
Identifier: DOID:0111886
Synonyms: DBA19; RPL35-RELATED CONDITION; RPL35-related Diamond-Blackfan anemia
Parent terms: is a autosomal dominant disease; is a Diamond-Blackfan anemia
